# PMC8375304-Table 5.XLSX-Reactome up-regulated-Unnamed 43

Organism: Homo sapiens
Source: Enrichr library Rummagene signatures
Set type: gene sets mined from supplementary tables of open-access papers
Resource: https://rummagene.com/

Labelled up (13):
- DYNLL1 (dynein light chain LC8-type 1)
- EPRS1 (glutamyl-prolyl-tRNA synthetase 1)
- MYL12A (myosin light chain 12A)
- MYL12B (myosin light chain 12B)
- PFN2 (profilin 2)
- RPL24 (ribosomal protein L24)
- RPL26 (ribosomal protein L26)
- RPL26L1 (ribosomal protein L26 like 1)
- RPL29 (ribosomal protein L29)
- RPS25 (ribosomal protein S25)
- RPS26 (ribosomal protein S26)
- RPS26P11 (ribosomal protein S26 pseudogene 11)
- RPS29 (ribosomal protein S29)

Study: PMC8375304
